Organism: Homo sapiens
Source: CellMarker 2.0
Tissue: Ovary
Condition: Ovarian Cancer

Marker genes (10):
- BCL-6: experiment (PMID 33130310)
- CD3D (CD3 delta subunit of T-cell receptor complex): experiment (PMID 32193378)
- CD69 (CD69 molecule): experiment (PMID 33130310)
- CD8A (CD8 subunit alpha): experiment (PMID 32193378)
- GATA3 (GATA binding protein 3): experiment (PMID 33130310)
- IL13 (interleukin 13): reported as IL-13; experiment (PMID 33130310)
- IL22 (interleukin 22): reported as IL-21; experiment (PMID 33130310)
- IL4 (interleukin 4): reported as IL-4; experiment (PMID 33130310)
- KLRG1 (killer cell lectin like receptor G1): experiment (PMID 33130310)
- TNF (tumor necrosis factor): experiment (PMID 33130310)

Cell type: CD8+ T cell, Ovary, Ovarian Cancer
Cell Ontology: CL:0000625
Papers: Immunogenomic profiling determines responses to combined PARP and PD-1 inhibition in ovarian cancer. Nature communications 2020 (PMID 32193378) | Oncolytic Herpes Simplex Virus in Murine Pancreatic Ductal Adenocarcinoma. Molecular therapy : the journal of the American Society of Gene Therapy 2020 (PMID 33130310)
